Organism: Homo sapiens
Source: DisGeNET, all sources
Class: Disease or Syndrome

Score below 0.1, mostly text-mined (44):
ATM, TP53, PARP1, AQP5, RHOA, CASP3, RUNX2, CD59, CYLD, EGF, FANCD2, HES1, HSPA4, HSPA5, HSP90AA1, IDH1, IL1B, LBR, PRDX1, PF4, POLB, PRKCZ, MAPK8, PTCH1, RAC1,
RAD51, SHH, SMPD1, SOAT1, SOD2, TGFB1, TLR5, TNF, XPC, XRS, RABGAP1L, GDF11, SIRT1, TNMD, SLC7A3, NLRP3, GSC, DDX53, MFT2

Disease: Radiation Damage
UMLS: C3828416
